# acetylserotonin O-methyltransferase activity

Organism: Arabidopsis thaliana
Source: Gene Ontology annotations
Aspect: molecular function
Evidence codes: EXP inferred from experiment; IDA direct assay; IEA electronic annotation

Catalysis of the reaction: S-adenosyl-L-methionine + N-acetylserotonin = S-adenosyl-L-homocysteine + melatonin. Melatonin is also known as N-acetyl-5-methoxytryptamine.

Genes annotated directly (2):
- AT4G35160 (O-methyltransferase family protein): enables, IDA PMID:26484897; IEA
- OMT1 (O-methyltransferase 1): enables, EXP PMID:25039887; IDA PMID:25250906; IEA

Shown not to apply (1):
- IGMT5 (O-methyltransferase family protein): enables, IDA PMID:26484897

Identifier: GO:0017096
Parent terms: is a O-methyltransferase activity; is a S-adenosylmethionine-dependent methyltransferase activity
